GO term: ventricular cardiac muscle cell action potential
Species: Bos taurus
Database: Gene Ontology annotations
Description: An action potential that occurs in a ventricular cardiac muscle cell.
Identifier: GO:0086005
Parent terms: is a cardiac muscle cell action potential involved in contraction
Child terms with annotated genes: membrane repolarization during ventricular cardiac muscle cell action potential (3)
Aspect: biological process
Evidence codes: IBA biological aspect of ancestor; IEA electronic annotation

Genes annotated directly (2):
- SCN3B (sodium voltage-gated channel beta subunit 3): involved in, IBA; IEA
- SNTA1 (syntrophin alpha 1): involved in, IEA; IBA

Genes annotated directly: involved in, IEA (5):
RYR2 SCN5A KCNH2 KCNQ1 ANK2

Further genes annotated to more specific terms (1):
SCN2B
